Phenotype: increased circulating chloride level
Species: Rattus norvegicus
Database: Rat Genome Database, Mammalian Phenotype annotations
Description: elevated chloride concentration in the blood
Identifier: MP:0003019
Synonyms: hyperchloraemia; hyperchloremia
Parent terms: is a abnormal circulating chloride level

Genes whose perturbation gives this phenotype (2):
- Kcnj1 (potassium inwardly-rectifying channel, subfamily J, member 1): PMID:23753405
- Kcnj16 (potassium inwardly-rectifying channel, subfamily J, member 16): PMID:30605394
